Transcription factor: ZNF846 (zinc finger protein 846)
Species: Homo sapiens
Database: ChEA3 tissue library, colon
Content: genes co-expressed with the factor in samples of this tissue

Co-expressed genes (300):
CCDC178, CYP4B1, NRAP, CACNB2, RP11-82O19.2, MARK1, TRAPPC12, AC006466.5, TMCO2, CIART, ENPP7P12, WHAMM, DLGAP3, SLC5A7, HSP90B2P, ADGRB3, ZNF573, AC007679.4, RP11-767C4.1, AC079987.2, RTEL1P1, PCLO, CASQ1, MTCYBP32, ATP5MGP6,
RP11-456J20.1, CTD-2384B9.1, FXYD6-FXYD2, HSPE1P25, CD5L, RP3-369A17.6, AC018442.1, GYPA, NCOR1, RP3-405J10.2, CDC27P2, MTND5P20, RP11-647O20.1, AC093166.2, CES1P1, ABCA8, RAP1A, CCDC181, CAMK2A, ZFP91-CNTF, DYDC1, CFAP61, RP11-43P8.2, RP3-389A20.5, PRKACG,
L3MBTL1, RP11-169K16.8, LARGE1, OLFM3, RP11-432B6.1, ANGPTL5, CTD-2026G22.1, ZKSCAN7, CTD-2275D10.2, CACNA1D, CIDEA, RP11-497J7.2, RP11-40G16.1, SLC35F1, PNLIPRP3, HS3ST2, MARCHF10, CTD-2616J11.11, SFTPD, RP11-708J19.3, SMIM43, VIT, DRC1, TNNT3, RP11-829H16.5,
TLN2, RP11-129G17.2, ZNF611, HSFY1, SLN, C7, INMT-MINDY4, HFM1, MLNR, IRX6, RP11-22B10.3, RP11-178C3.7, GPR12, VN1R84P, MAEL, PSD, TDRD3, CH17-472G23.4, LRRC27, SCAPER, RGS9, GRIK1, NRG2, RP11-1236K1.8, ZNF417,
GARIN1B, CHURC1-FNTB, RP13-228J13.10, ZNF69, KRABD1, AC002985.3, ABCC8, MTA3, PLCE1, RP11-49K24.5, TMEM59, BANF1P4, TMCO5B, DNAH7, SPATA45, MRPL22P1, TRIM63, HDAC1P1, GOLGA8R, PDE6B, CTSF, SYT5, BAZ2B, ANO5, CARF,
ZFP14, LGI1, IFT38, ASIP, GON4L, KMT2C, MAPKAPK5, FMO2, ANKFN1, COL28A1, NRIP2, ZNF814, ZNF439, HCN1, SLC30A4, KLHDC1, MAGI3, RALYL, LA16C-431H6.6, HECTD4, ZNF135, PKD1L1, ZNF701, FOXP1, THPO,
ZNF169, CCDC146, LINC01347, SNHG28, ZNF43, PLA2R1, RP11-758N13.3, KLF8, MYO9A, FLACC1, LOXHD1, ACACB, DHFR2, ZNF462, CTC-260E6.9, ZNF605, WNK2, RPL21P32, CBFA2T2, PRPH, ZC3H6, ZNF283, THSD7B, RP11-213G2.3, SBF2,
ZNF583, TACC2, PPP1R14A, SCN4A, TANGO6, PRSS48, RFTN2, GKAP1, AC008074.1, MYL6, RBAK-RBAKDN, HOMER2, ZNF808, ACOT11, KIAA1614, GTF2IRD2, ZNF708, PDE1A, ZNF224, CTD-2510F5.6, RP11-452D12.1, BRD10, DIP2A, VPS13D, ZNF571,
RP11-644F5.17, BCLAF3, ZNF844, CATSPER2, RP11-1J11.1, ABRAXAS1, IQSEC3P1, ZNF662, OR10V3P, CEP126, CTD-2369P2.10, NUBPL, DIRC3, THSD7A, TTC23, FOSL1P1, RBMS3, CGNL1, FAM161B, SZT2, ATP2B2, LRCH3, RP11-507K12.1, RAD17P1, NOVA1,
CICP14, RRN3P3, AP000347.2, AKAP13, RP11-793H13.10, AC024560.3, COX7A1, FAM149A, PPARGC1A, RASEF, IQSEC3, RP11-1023L17.2, NPHP3, DISP2, ARHGEF25, PCDHGB8P, AKAP6, GOLGA8N, TTC28, RP11-424M22.1, VPS53, FABP4, EEF2K, SCLT1, AK7,
DPY19L2P2, RPL29P25, ZNF136, AQP7P2, DTX2P1, ATP8A2, HOXD3, RP1-76C18.1, ZFP30, ZNF347, TRAPPC2, ZFP82, ANK3, CNNM1, C9orf50, RP11-434D12.1, CHD9, RP11-619A10.1, LRRTM2, AQP7P3, ARMC9, NOTCH2NLA, ZNF765, ZNF44, FBXL20,
GARNL3, DHX40P1, UPK3BP1, HERC1, CDH18, STARD9, MYOT, SEPTIN7P2, MPV17L, PEAK1, CTB-152G17.4, SCAND2P, TNRC6B, SPG11, FRYL, PLET1, CEP63, ZFYVE26, LRMDA, FAM13C, PXYLP1, FHL1, ZNF717, TOGARAM1, ABCC6
